Organism: Homo sapiens
Source: Human Phenotype Ontology gene annotations

Genes with this phenotype in their diseases (2):
- CLN3 (CLN3 lysosomal/endosomal transmembrane protein, battenin): retinitis pigmentosa 101 (OMIM:621548, 10/10)
- RDH8 (retinol dehydrogenase 8): Stargardt disease 5 (OMIM:621259, 1/1)

Phenotype: Central thinning of the outer nuclear layer of the retina
Reduced thickness of the outer nuclear layer in the middle region of the retina. The outer nuclear layer (ONL) of the retina contains the nuclei of the cone and rod photoreceptors. Loss of the cellular machinery found in these nuclei causes irreparable loss of the photoreceptors and the capacity for visual function. This feature can be appreciated by directional optical coherence tomography.
Identifier: HP:6000367
Synonyms: Central thinning of the ONL
Parent terms: is a Retinal thinning on OCT
